microRNA set: inositol-1,4,5-trisphosphate 5-phosphatase activity (GO:0052658)
Species: Mus musculus
Database: miEAA, GO Annotations indirect mature

microRNAs (8):
- mmu-let-7b-5p
- mmu-miR-129-5p
- mmu-miR-149-5p
- mmu-miR-15a-5p
- mmu-miR-26a-5p
- mmu-miR-297a-5p
- mmu-miR-340-5p
- mmu-miR-5101
